hsa-miR-650
Homo sapiens, Harmonizome dataset MiRTarBase microRNA Targets

microRNA 650. microRNAs (miRNAs) are short (20-24 nt) non-coding RNAs that are involved in post-transcriptional regulation of gene expression in multicellular organisms by affecting both the stability and translation of mRNAs. miRNAs are transcribed by RNA polymerase II as part of capped and polyadenylated primary transcripts (pri-miRNAs) that can be either protein-coding or non-coding. The primary transcript is cleaved by the Drosha ribonuclease III enzyme to produce an approximately 70-nt stem-loop precursor miRNA (pre-miRNA), which is further cleaved by the cytoplasmic Dicer ribonuclease to generate the mature miRNA and antisense miRNA star (miRNA*) products. The mature miRNA is incorporated into a RNA-induced silencing complex (RISC), which recognizes target mRNAs through imperfect base pairing with the miRNA and most commonly results in translational inhibition or destabilization of the target mRNA. The RefSeq represents the predicted microRNA stem-loop. [provided by RefSeq, Sep 2009] (NCBI Entrez Gene Database, 723778)

Link: http://mirtarbase.mbc.nctu.edu.tw/php/detail.php?mirtid=MIRT000448
Set type: microRNA
Association: target gene-microRNA associations from low-throughput or high-throughput microRNA targeting studies
Measurement: association by data aggregation

Genes (1):
ING4
